# decreased birth body size

Organism: Mus musculus (genes given as human orthologs)
Source: Harmonizome dataset MPO Gene-Phenotype Associations
Set type: phenotype
Association: gene-phenotype associations from phenotyping studies of knockout mice
Measurement: association by various assays depending on phenotype

reduction in average body size at birth compared to controls (Mammalian Phenotype Ontology, MP_0009703)

Genes (164):
ABCA12, ABHD5, ADRA2B, ADRM1, ALKBH1, ANK1, APEX2, AZIN1, BAZ1B, BBS1, BBS12, BBS2, BBS4, BCL11B, BMP7, BNC2, BRCA2, BUB1, CASP9, CDO1, CEBPA, CHD2, CHST14, CITED1, CLIC4,
CLP1, CNOT3, CYLD, CYP7A1, DACT1, DGAT2, DGKD, DHCR7, DHRS3, DMTF1, DNAJC6, DNM2, DNMT3B, DOCK1, DSE, DSG4, DUSP16, DYM, EIF4E2, ELOVL1, EPAS1, ERBB3, ERCC1, ERRFI1, ESR1,
ESRRG, FAT4, FGF18, FGFR2, FGFRL1, FKRP, FOXJ1, FREM2, GBA1, GDF5, GGA1, GGA2, GGA3, GHR, GLG1, GLIS3, GNAS, GRID2, GSC, HAT1, HDAC2, HELLS, HIPK2, HMGA2, HNRNPD,
HSD17B2, IFT25, IFT80, IGF1, IGF1R, IGF2, IGF2BP1, IGFBP4, ILF3, ILK, IRS1, IRS2, JAK1, KDM6A, KIF1A, KMT2A, KRT16, LIN28A, LLGL2, LRP6, MAD2L2, MAPK6, MNT, MYC, MYCBP2,
NABP2, NCOA6, NEK1, NEK7, NES, NIPBL, NRDC, OPA3, PAPPA, PAPPA2, PAX6, PAX7, PDPK1, PDS5A, PDS5B, PEX7, PFDN1, PGF, PIK3CB, PIKFYVE, PKDCC, PKNOX1, PLAGL1, POLB, PPP1R15B,
PTP4A2, PYGO2, RAD23B, RASA3, RFX3, RND3, ROR2, RRAGA, RUNX2, RYR1, SC5D, SEC23B, SHOX2, SLC17A6, SLC18A2, SLC34A1, SLC4A2, SLC4A4, SLC7A7, SMAD7, SMARCAD1, SNRPN, SOX11, SP3, STIM1,
STXBP3, SYNE1, TBX18, TCF7L2, TET1, TSN, UBR4, UROS, USF2, UTF1, WDR48, XIRP2, XPNPEP1, YY1

Link: http://www.informatics.jax.org/searches/Phat.cgi?id=MP:0009703
